# epithelial cell differentiation involved in prostate gland development (GO:0060742)

Organism: Homo sapiens
Source: miEAA, GO Annotations indirect mature

microRNAs (60):
hsa-miR-6851-5p, hsa-miR-939-5p, hsa-miR-324-3p, hsa-miR-6806-5p, hsa-miR-210-3p, hsa-miR-1972, hsa-miR-199b-5p, hsa-miR-335-5p, hsa-miR-1275, hsa-miR-6134, hsa-miR-550b-2-5p, hsa-miR-6870-5p, hsa-miR-1197, hsa-miR-19a-3p, hsa-miR-6825-5p, hsa-miR-199a-5p, hsa-miR-23a-3p, hsa-miR-648, hsa-miR-1343-5p, hsa-miR-4302, hsa-miR-6799-5p, hsa-miR-23b-3p, hsa-miR-6749-3p, hsa-miR-19b-3p, hsa-miR-339-5p,
hsa-miR-92a-2-5p, hsa-miR-1233-3p, hsa-miR-550a-3-5p, hsa-miR-615-3p, hsa-miR-27a-3p, hsa-miR-130b-3p, hsa-miR-1266-5p, hsa-miR-3689d, hsa-miR-5680, hsa-miR-4525, hsa-miR-4447, hsa-miR-4723-5p, hsa-miR-6811-3p, hsa-miR-24-3p, hsa-miR-550a-5p, hsa-miR-191-5p, hsa-miR-6514-3p, hsa-miR-6827-5p, hsa-miR-216a-5p, hsa-miR-4783-3p, hsa-miR-625-5p, hsa-miR-4472, hsa-miR-4518, hsa-miR-27b-3p, hsa-miR-7111-5p,
hsa-miR-5010-5p, hsa-miR-377-3p, hsa-miR-3664-3p, hsa-miR-1271-3p, hsa-miR-214-5p, hsa-miR-124-5p, hsa-miR-4665-5p, hsa-miR-5698, hsa-miR-5196-3p, hsa-miR-149-5p
